Gene list: 12130493-Table6
Species: Homo sapiens
Database: Harmonizome dataset GeneSigDB Published Gene Signatures
Study: PMID:12130493
Link: http://genesigdb.org/genesigdb/signaturedetail.jsp?signatureId=12130493-Table6
Set type: PubMedID
Association: gene-PubMedID associations by PubMedID of publication reporting gene signature
Measurement: association by data aggregation

Genes (42):
- ABL1 (ABL proto-oncogene 1, non-receptor tyrosine kinase)
- CEBPA (CCAAT enhancer binding protein alpha)
- CEBPE (CCAAT enhancer binding protein epsilon)
- CSF1 (colony stimulating factor 1)
- CSF1R (colony stimulating factor 1 receptor)
- CSF2RA (colony stimulating factor 2 receptor subunit alpha)
- CSF2RBP1 (CSF2RB pseudogene 1)
- FCER1G (Fc epsilon receptor Ig)
- FCGR2B (Fc gamma receptor IIb)
- FCGRT (Fc gamma receptor and transporter)
- HNF1A (HNF1 homeobox A)
- HOXA2 (homeobox A2)
- HOXA5 (homeobox A5)
- HOXB4 (homeobox B4)
- HOXB5 (homeobox B5)
- HOXB6 (homeobox B6)
- HOXB9 (homeobox B9)
- HOXC4 (homeobox C4)
- HOXC5 (homeobox C5)
- HOXC6 (homeobox C6)
- HOXC9 (homeobox C9)
- IL10RB (interleukin 10 receptor subunit beta)
- IL11 (interleukin 11)
- IL12RB1 (interleukin 12 receptor subunit beta 1)
- IL1R1 (interleukin 1 receptor type 1)
- IL1R2 (interleukin 1 receptor type 2)
- IL1RAP (interleukin 1 receptor accessory protein)
- IL3RA (interleukin 3 receptor subunit alpha)
- IL4 (interleukin 4)
- IL7R (interleukin 7 receptor)
- INTS6 (integrator complex subunit 6)
- MYC (MYC proto-oncogene, bHLH transcription factor)
- NAMPT (nicotinamide phosphoribosyltransferase)
- NCOR1 (nuclear receptor corepressor 1)
- NFATC3 (nuclear factor of activated T cells 3)
- NOTCH1 (notch receptor 1)
- NOTCH3 (notch receptor 3)
- NOTCH4 (notch receptor 4)
- PBX1 (PBX homeobox 1)
- RARA (retinoic acid receptor alpha)
- RARG (retinoic acid receptor gamma)
- REL (REL proto-oncogene, NF-kB subunit)
